Transcription factor: VEZF1 (vascular endothelial zinc finger 1)
Species: Homo sapiens
Database: ChEA3, ARCHS4 co-expression library
Content: the 300 genes whose expression follows the factor's most closely across public RNA-seq samples

Co-expressed genes (300):
TCF12 FZD3 MSI2 DCAF7 TMSB15A TUBA1A NREP CDH2 DHX40 H3-3A BPTF CBX5 AUTS2 PFN1 POU3F2 SOX2 CHD7 TIA1 ZNF292 CCNI VEZF1P1 SOX11 FNBP1L OAZ1 AURKAIP1
TUBB2B DACH1 ABI2 EXOC5 FRS2 TRIM33 CBX1 SOX9 MED13 CGGBP1 MYEF2 GATAD2B DPYSL5 GSK3B ZSWIM6 QSER1 TOX3 STMN1 POU3F3 PHIP CACNG4 EIF4G2 TUBB3 DCC SPAG9
ZNF24 GTF2I KDM5B MAP6 ZFHX4 MARCKS SOX1 ELAVL4 QKI RCN2 PFN2 TEAD1 CREB1 GSTA4 DYNC1I2 ZKSCAN1 CAPRIN1 ST8SIA2 ZNF664 DICER1 CRMP1 ENAH PRR13 ZNF532 SMAD4
ARPC1B WAC TP53INP1 PYGO1 ILDR2 MAGED4B PPP1CA ZNF254 PRELID1 PCBP4 SOX21 TUBB NKAIN1 AFF4 ZNF608 GUK1 LRRN1 PIK3R3 MSANTD3-TMEFF1 DDX5 TTC3 GPX1 HIPK1 RFX7 ARL6IP4
VAMP8 POU3F4 RAD21 POGZ TAGLN3 DNALI1 MACROH2A2 GADD45GIP1 ZC2HC1A SUCO TMSB15B HNRNPA1 CYBA PGAP1 ZNF462 MED13L DDX6 KIF5B BCL9 ZNF618 MAGED1 MRPL12 ADRM1 NCOA6 MRPL41
POLR2E LMAN2 DNPH1 TSPAN11 MARCKSL1 SOX4 GSTO1 SKA2 TRIB2 TSPO NDUFV1 SEPTIN2 PAPOLA VANGL2 TANC2 EIF4EBP1 ZMIZ1 MYDGF IL17RD ATXN7L3B BAZ2B PPP2R5E UBE2R2 TCAF1 RBM12B
WSB1 GCHFR CCNJ FBXO21 PHF21B KAT6A MLLT11 SCYL2 RPS19BP1 LCA5 POLD4 DDR1 HSP90AA1 HNRNPK MPDZ HDAC2 KMT2A CSDE1 FUOM MAP1B MPPED2 INSM1 AP2S1 PSMB10 PUM1
SALL3 ANKRD50 PAK2 KIAA1549 RTL6 HIP1 KDM3A NPAS3 CEP295 TAOK1 OTX2 COPE PSME2 TUSC3 GLI3 BCAP31 APRT KLHL9 RRP7A IGDCC3 GREB1L CHD6 EPHB2 MIB1 RBFOX2
TOP2B CLTB SESTD1 SERF2 PBRM1 CEP170 RC3H2 CCDC14 CASK C1QBP GPX4 FOXG1 CXXC4 MRPS34 TRIM2 NOVA1 RANBP1 CCNG2 ZNF217 ID4 DDT PYCARD ZNF300 ST18 SMARCE1
RER1 RUFY3 YWHAQ APOE PSMB3 FIGN SYNE2 CNPY1 SGCB PPP2R3A FSD1L KAT6B ADGRL2 TOP2A ATAT1 BCLAF1 PBX1 KIDINS220 NANS RNH1 MAGI1 SALL1 MRPL37 KHDRBS1 NOC2L
SRM DPYSL4 AGPAT2 ATAD3A PUM2 MAPK8 KIF1B YIF1B PTK2B CYC1 KLF12 TRABD SNRPB EPC2 SUMO2 TMPO ADGRL3 FEM1C ADNP OR56B3P RBP1 LCOR KIF21A APOC1 HNRNPH3
RPL30 MID1 FTL EPB41L5 RSBN1 TMEM160 ETV1 TNPO1 UBE2E3 LONP1 TAF9B CHD9 YWHAE ACY1 POU2F1 NEO1 CLASP1 RPS6KB1 ZNF738 FUBP1 PAX6 ATP5MC1 NAA10 MAP2 MCRIP2
